mmu-miR-6383
Mus musculus, DIANA-TarBase v9

Targets supported by HITS-CLIP (1):
- G3bp2 (G3BP stress granule assembly factor 2)
